Ovol2
Mus musculus, miEAA, TransmiR Transcription factors precursor

microRNAs (5):
- mmu-mir-101c
- mmu-mir-103-2
- mmu-mir-1981
- mmu-mir-6935
- mmu-mir-706
